# Actin family

Organism: Homo sapiens
Source: Harmonizome dataset InterPro Predicted Protein Domain Annotations
Set type: protein domain
Association: protein-protein domain associations by sequence similarity to domain signatures
Measurement: association by computational motif search

Genes (31):
- ACTR2 (actin related protein 2)
- ACTL9 (actin like 9)
- POTEI (POTE ankyrin domain family member I)
- ACTR5 (actin related protein 5)
- ACTC1 (actin alpha cardiac muscle 1)
- ACTR3 (actin related protein 3)
- ACTB (actin beta)
- ACTR3B (actin related protein 3B)
- ACTRT1 (actin related protein T1)
- ACTR8 (actin related protein 8)
- ACTRT2 (actin related protein T2)
- POTEJ (POTE ankyrin domain family member J)
- ACTBL2 (actin beta like 2)
- ACTA1 (actin alpha 1, skeletal muscle)
- ACTRT3 (actin related protein T3)
- ACTR10 (actin related protein 10)
- ACTL6A (actin like 6A)
- ACTR3C (actin related protein 3C)
- ACTR1B (actin related protein 1B)
- POTEE (POTE ankyrin domain family member E)
- ACTR1A (actin related protein 1A)
- ACTG1 (actin gamma 1)
- POTEF (POTE ankyrin domain family member F)
- ACTA2 (actin alpha 2, smooth muscle)
- ACTL8 (actin like 8)
- ACTL10 (actin like 10)
- ACTL7B (actin like 7B)
- ACTL6B (actin like 6B)
- ACTL7A (actin like 7A)
- ACTG2 (actin gamma 2, smooth muscle)
- ACTR6 (actin related protein 6)

Link: https://www.ebi.ac.uk/interpro/entry/IPR004000
